Gene list: ras protein signal transduction
Species: Homo sapiens
Database: Harmonizome dataset GO Biological Process Annotations 2015
Description: A series of molecular signals within the cell that are mediated by a member of the Ras superfamily of proteins switching to a GTP-bound active state. (Gene Ontology, GO_0007265)
Link: http://amigo.geneontology.org/amigo/term/GO:0007265
Set type: biological process

Genes (218):
LAT, TIAM1, RAB36, ARHGEF1, ARHGDIA, RIT1, RABL2B, RAPGEF2, ROPN1B, CDKN1A, DOK2, RAB14, ROCK2, CDC42EP1, GNB1, IGF1, RAB10, PTH, RAB9A, RAB17, MCF2L, BRK1, RAF1, RAB27A, PARK7,
TAX1BP3, CYFIP1, RAB1A, ROCK1, ARHGAP5, VANGL2, DHCR24, RAPGEF1, RAB8B, G3BP2, CDK1, RAB40AL, RB1, BCL6, RAB34, GRAP2, RAB42, RAB2B, MAPKAPK2, RAB33B, RAB35, RAB33A, SHC3, NRAS, RRAS2,
ARHGAP1, NGF, RABL2A, EDNRA, USP8, NTRK1, RAB11B, FARP2, MAPK1, RALGAPB, RAB5A, RALA, MAPK12, RAB6B, GDI1, ELMO1, PLD1, WASF1, G3BP1, RAB8A, ULK1, RAB4A, GNA13, RAPGEF3, RAB13,
RAB12, RAB31, SDCBP, RALGDS, RAB22A, DOK1, CDC42EP5, RAB40B, CDKN2A, MAP2K1, RASSF1, FGF2, HRAS, MAPK14, CCNA2, CNKSR1, RAB30, CDC42EP4, IFT22, SRGAP1, MAPK3, RAB29, KSR1, CELSR1, C15orf62,
ARHGDIG, BRAP, GRB2, RSU1, MAPKAPK5, RAB40A, MAPKAPK3, PHACTR4, CRKL, RAB6C, RAB19, AIF1, RAP2C, RAB4B, RAB3C, RASGRP2, RGL2, RAB15, IQGAP3, DBNL, RAB38, RREB1, ARHGAP4, RAB3B, RAB39A,
RAB39B, LMTK1, RHOA, RAB24, RAB7A, RAB1B, RASGRP3, RABL3, CDC42EP3, SYNGAP1, RAB20, RAB3D, SGSM3, SHC1, RHOU, RASGRP1, RAB43, DOK3, IFT27, RAB25, KRAS, RHOJ, MAPK11, ARHGEF11, ADRA2A,
RAB9B, RAB11A, SRC, ADRB1, RALB, RAB18, RAP1A, RFXANK, RAB6A, DNAJC27, PLCE1, TP53, CHUK, NISCH, NCKAP1, RRAS, RTKN, RAB26, GNA12, RAP1B, MAP2K2, MYO9B, CDH13, EPS8L2, RAB37,
COL1A2, SOS1, AGTR1, RHOB, ADGRG1, HACE1, ARHGAP6, RAB5B, ARHGDIB, RAB21, NF1, CFL1, MRAS, RAPGEF6, RAB2A, ABI2, RASEF, RHOG, RAP2B, GRAP, WASF2, YWHAB, RAB3A, MAPK13, ARHGEF3,
ARHGAP29, SHC2, RAB27B, RAB32, RAP2A, RAB40C, HACD3, RAB41, RHOD, PLK2, RAB5C, EPS8, CDK2, LIMK1, RAB23, SHOC2, CTNNAL1, EPS8L1
